Transcription factor: SKIL (SKI like proto-oncogene)
Species: Homo sapiens
Database: ChEA3 tissue library, muscle
Content: genes co-expressed with the factor in samples of this tissue

Co-expressed genes (300):
ITCH, AFF4, BMPR2, RLIM, RO60, NUFIP2, DNAJB14, REST, ZNF451, TTC3, PTAR1, COG3, ZBTB41, ATF2, GOLGB1, PIK3C2A, SENP5, ZNF292, PHACTR2, JMJD1C, SMC5, ZBTB1, OTULIN, FNDC3A, ZMYM2,
PWWP2A, EVI5, MINDY2, RLF, TRIM33, PDZD8, STAM2, ASCC3, ZNF148, CCNT1, ATP7A, ARHGAP5, FNDC3B, RNF217, SPICE1, BBX, SOCS4, TGFBR1, NF1, SMAD5, TASOR2, BRWD3, SCAF11, HIVEP1, AQR,
ZDHHC17, SLC30A7, NOTCH2NLA, AKAP11, SMCHD1, SBNO1, GDAP2, MAP3K2, PPP1R12A, TBL1XR1, LEMD3, CSNK1G3, LIN7C, ATM, MIB1, BDP1, PGAP1, SHOC2, NFAT5, APPBP2, AKT3, PPP4R2, ARID4B, RSF1, ZFYVE16,
BTBD7, FER, PRR14L, EBLN2, PTBP3, FHIP2A, NSD3, RP11-568G11.4, CHD1, ZNF260, BRAF, PJA2, MAPK6, ZNF841, ZNF81, ARID2, CCDC186, USP34, DMXL2, ATF6, LPGAT1, TMEM41B, ATP11B, POLI, ZNF597,
DICER1, KDM5A, CEP290, APAF1, ERCC6L2, PARP8, ATRX, TENT4B, KATNAL1, ZNF518B, PANK3, FRS2, MAGI3, UBA6, ETNK1, MON2, SLC39A10, ZFC3H1, MAN1A2, CAND1, CPLANE1, CEP120, MFAP3, VPS54, TASOR,
KATNBL1, RP11-317B17.4, DMXL1, ADAM10, SREK1, PAFAH1B2, ZNF655, PDS5A, WAPL, ZNF654, RAB3GAP2, GFPT1, DMTF1, SUDS3, ATR, QSER1, PRICKLE2, COG6, SMIM18, BACH1, RANBP17, PAWR, CLOCK, WDFY3, RBAK,
RP11-526D8.11, SRPK2, LCA5, ZBED6, PIKFYVE, RC3H2, PIK3CA, PRKCI, ZNF12, ZNF644, WASHC4, NPAT, DDX6, RBM27, ZNF800, BOD1L1, PTEN, ZSWIM6, ZNF281, SPOPL, EXOC5, CHD9, RP11-589M4.4, GLS, PBRM1,
PHF3, CREB1, AHI1, SLC30A6, N4BP2, CDC73, RP11-598P20.3, NFXL1, ZC3H11A, CCDC6, SMARCAD1, SF3B1, DPRXP1, RUFY2, GCC2, SS18, KIF2A, CDK17, ODR4, NIPBL, CEP170, PGM3, AGFG1, VCAN, AP000769.1,
ACAP2, KLHL42, CCNT2, TRPM7, KRAS, PSMD10P1, TNKS, TOPORS, AGPS, ARFGEF1, RP11-745A24.1, PDS5B, KIAA1586, CD2AP, IL1RAP, FBXL2, CEP295, RNF152, AL049758.2, TENM3, SEC24A, TPR, SLC39A9, ZMYM1, CEP162,
PGGT1B, TMTC3, CEP97, TENT5A, GTF2A1, SKIC3, ADAMTS6, TMEM263, CMTR2, BNIP2, SCYL2, PLEKHA8, RAB22A, CDK13, UBXN7, CDC42BPA, SLK, PLEKHA3, PHF20L1, ZNF484, UBE2W, DNAJC3, NUP58, ITPR2, RP11-382A20.3,
RP11-330C7.3, ALMS1, GNA13, PPFIBP1, SENP1, TBCEL, DCUN1D4, MTX3, MKLN1, ZDBF2, MTMR9, ROCK1, PIBF1, GNAQ, RBM39, ZDHHC20, RESF1, BNIP3P40, RYK, ANKIB1, DDX18P1, BCLAF1, WRN, AC092881.1, TMEM33,
NPHP3, TENT2, G3BP1, ZNF415P1, RAB2B, EDEM3, PCNX4, MEX3C, TMPPE, ZNF699, ZNF614, HMGB3P14, RAP2A, ZNF121, HPS5, EML4, MYSM1, SLC2A13, USP45, REEP3, ZNF805, CTDSPL2, TIMM9P2, STK17B, GPR135
